GO term: mitochondrial crista
Species: Rattus norvegicus
Database: Gene Ontology annotations
Description: Any of the inward folds of the mitochondrial inner membrane. Their number, extent, and shape differ in mitochondria from different tissues and organisms. They appear to be devices for increasing the surface area of the mitochondrial inner membrane, where the enzymes of electron transport and oxidative phosphorylation are found. Their shape can vary with the respiratory state of the mitochondria.
Identifier: GO:0030061
Synonyms: mitochondrial cristae
Parent terms: is a cellular anatomical structure; part of mitochondrial inner membrane
Aspect: cellular component
Evidence codes: IBA biological aspect of ancestor; IDA direct assay; IEA electronic annotation; ISO sequence orthology; ISS sequence or structural similarity

Genes annotated directly (16):
- Akap1 (A-kinase anchoring protein 1): located in, IDA PMID:16996504
- Atpsckmt (ATP synthase c subunit lysine N-methyltransferase): located in, IEA; ISO
- Bcl2 (BCL2, apoptosis regulator): part of, IDA PMID:9731187
- Bdnf (brain-derived neurotrophic factor): located in, IDA PMID:16626872
- Cibar1 (CBY1 interacting BAR domain containing 1): located in, IEA; ISO
- Cox6b2 (cytochrome c oxidase subunit 6B2): is active in, IBA | located in, ISO
- Cyp11a1 (cytochrome P450, family 11, subfamily a, polypeptide 1): located in, IDA PMID:11691658
- Fdx1 (ferredoxin 1): located in, IDA PMID:16139340
- Hsd3b1 (hydroxy-delta-5-steroid dehydrogenase, 3 beta- and steroid delta-isomerase 1): located in, IDA PMID:9065457
- Hspd1 (heat shock protein family D (Hsp60) member 1): located in, IDA PMID:7780001
- Lyn (LYN proto-oncogene, Src family tyrosine kinase): located in, IDA PMID:12007793
- Opa1 (OPA1, mitochondrial dynamin like GTPase): located in, ISS; ISO
- Ptpn1 (protein tyrosine phosphatase, non-receptor type 1): part of, IDA PMID:18583343
- Slc8b1 (solute carrier family 8 member B1): located in, IDA (part of brain) PMID:20018762; IEA; ISO
- Star (steroidogenic acute regulatory protein): located in, IDA PMID:9065457
- Tmem70 (transmembrane protein 70): located in, ISO
